# nucleolus organization

Organism: Mus musculus
Source: Gene Ontology annotations
Aspect: biological process
Evidence codes: IBA biological aspect of ancestor; IDA direct assay; IEA electronic annotation; IMP mutant phenotype; ISO sequence orthology; ISS sequence or structural similarity

A process that is carried out at the cellular level which results in the assembly, arrangement of constituent parts, or disassembly of the nucleolus.

Genes annotated directly (7):
- Actr6 (ARP6 actin-related protein 6): involved in, ISS; IBA; ISO
- Nolc1 (nucleolar and coiled-body phosphoprotein 1): acts upstream of or within, IDA PMID:11424213
- Pes1 (pescadillo ribosomal biogenesis factor 1): acts upstream of or within, IMP PMID:12237316
- Rps19 (ribosomal protein S19): involved in, ISO
- Rrn3 (RRN3 RNA polymerase I transcription factor homolog (yeast)): acts upstream of or within, IMP (occurs in fibroblast) PMID:15989966
- Usp36 (ubiquitin specific peptidase 36): involved in, IMP PMID:29273634
- Zfp354a (zinc finger protein 354A): involved in, ISO; IEA

Further genes annotated to more specific terms (11):
Baz2a, Bend3, Ddx11, Emg1, Polr1b, Rrp8, Sirt1, Sirt2, Smarca5, Suv39h1, Ubtf

Identifier: GO:0007000
Synonyms: nucleolus organisation
Parent terms: is a nucleus organization
Child terms with annotated genes: nucleologenesis (2); nucleolar chromatin organization (9)
